# magnesium ion transmembrane transporter activity

Organism: Candida tropicalis MYA-3404
Source: Gene Ontology annotations
Aspect: molecular function
Evidence codes: IEA electronic annotation

Enables the transfer of magnesium (Mg) ions from one side of a membrane to the other.

Genes annotated directly (3):
- CTRG_02046 (uncharacterized protein): enables, IEA
- MRS2 (Mrs2p): enables, IEA
- CTRG_02912 (uncharacterized protein): enables, IEA

Identifier: GO:0015095
Parent terms: is a metal ion transmembrane transporter activity
